# TG(20:3(5Z,8Z,11Z)/22:5(4Z,7Z,10Z,13Z,16Z)/20:4(8Z,11Z,14Z,17Z))

Organism: Homo sapiens
Source: Harmonizome dataset HMDB Metabolites of Enzymes
Set type: metabolite
Association: protein-metabolite associations by manual literature curation
Measurement: association by literature curation

Genes (34):
- APOA1 (apolipoprotein A1)
- APOA4 (apolipoprotein A4)
- APOA5 (apolipoprotein A5)
- APOB (apolipoprotein B)
- APOC3 (apolipoprotein C3)
- APOE (apolipoprotein E)
- CD36 (CD36 molecule (CD36 blood group))
- CEL (carboxyl ester lipase)
- CES1 (carboxylesterase 1)
- CETP (cholesteryl ester transfer protein)
- CPT1A (carnitine palmitoyltransferase 1A)
- CPT1B (carnitine palmitoyltransferase 1B)
- CPT2 (carnitine palmitoyltransferase 2)
- DGAT1 (diacylglycerol O-acyltransferase 1)
- DGAT2 (diacylglycerol O-acyltransferase 2)
- LIPA (lipase A, lysosomal acid type)
- LIPC (lipase C, hepatic type)
- LIPE (lipase E, hormone sensitive type)
- LIPF (lipase F, gastric type)
- LIPG (lipase G, endothelial type)
- LPL (lipoprotein lipase)
- MGLL (monoglyceride lipase)
- MOGAT1 (monoacylglycerol O-acyltransferase 1)
- MOGAT2 (monoacylglycerol O-acyltransferase 2)
- MOGAT3 (monoacylglycerol O-acyltransferase 3)
- MTTP (microsomal triglyceride transfer protein)
- P4HB (prolyl 4-hydroxylase subunit beta)
- PLB1 (phospholipase B1)
- PNLIP (pancreatic lipase)
- PNLIPRP1 (pancreatic lipase related protein 1)
- PNLIPRP2 (pancreatic lipase related protein 2 (gene/pseudogene))
- PNPLA3 (patatin like domain 3, 1-acylglycerol-3-phosphate O-acyltransferase)
- PNPLA4 (patatin like domain 4, phospholipase and triacylglycerol lipase)
- SLC27A1 (solute carrier family 27 member 1)

Link: http://www.hmdb.ca/metabolites/HMDB51278
